Gene list: polymicrogyria
Species: Homo sapiens
Database: Harmonizome dataset GeneRIF Biological Term Annotations
Description: A congenital abnormality of the cerebral hemisphere characterized by an excessive number of small gyri (convolutions) on the surface of the brain. (Human Phenotype Ontology, HP_0002126)
Set type: biological term
Association: gene-biological term associations from literature-supported statements describing functions of genes
Measurement: association by literature curation

Genes (7):
- ADGRG1 (adhesion G protein-coupled receptor G1)
- KIFBP (kinesin family binding protein)
- PAX6 (paired box 6)
- TUBA1A (tubulin alpha 1a)
- TUBA8 (tubulin alpha 8)
- TUBB2B (tubulin beta 2B class IIb)
- WDR62 (WD repeat domain 62)
